ggt1
Homo sapiens, Harmonizome dataset GeneRIF Biological Term Annotations

gamma-glutamyltransferase 1. The enzyme encoded by this gene is a type I gamma-glutamyltransferase that catalyzes the transfer of the glutamyl moiety of glutathione to a variety of amino acids and dipeptide acceptors. The enzyme is composed of a heavy chain and a light chain, which are derived from a single precursor protein. It is expressed in tissues involved in absorption and secretion and may contribute to the etiology of diabetes and other metabolic disorders. Multiple alternatively spliced variants have been identified. There are a number of related genes present on chromosomes 20 and 22, and putative pseudogenes for this gene on chromosomes 2, 13, and 22. [provided by RefSeq, Jan 2014] (NCBI Entrez Gene Database, 2678)

Set type: biological term
Association: gene-biological term associations from literature-supported statements describing functions of genes
Measurement: association by literature curation

Genes (3):
GGT1, GGT2P, NFKBIE
